GO term: endonucleolytic cleavage in ITS1 to separate SSU-rRNA from 5.8S rRNA and LSU-rRNA from tricistronic rRNA transcript (SSU-rRNA, 5.8S rRNA, LSU-rRNA)
Species: Macaca mulatta
Database: Gene Ontology annotations
Description: Endonucleolytic cleavage between the SSU-rRNA and the 5.8S rRNA of an rRNA molecule originally produced as a tricistronic rRNA transcript that contained the Small SubUnit (SSU) rRNA, the 5.8S rRNA, and the Large SubUnit (LSU) rRNA, in that order, from 5' to 3' along the primary transcript.
Identifier: GO:0000447
Parent terms: is a endonucleolytic cleavage of tricistronic rRNA transcript (SSU-rRNA, 5.8S rRNA, LSU-rRNA); part of maturation of SSU-rRNA from tricistronic rRNA transcript (SSU-rRNA, 5.8S rRNA, LSU-rRNA); part of maturation of 5.8S rRNA from tricistronic rRNA transcript (SSU-rRNA, 5.8S rRNA, LSU-rRNA)
Aspect: biological process
Evidence codes: IBA biological aspect of ancestor

Genes annotated directly: involved in, IBA (10):
ABT1, FCF1, KRI1, NOP9, POP1, RCL1, RPP40, RPS21, RRP9, RRS1
